Myotis davidii: curated Gene Ontology annotations
Source: UniProt-GOA
Evidence codes: IPI physical interaction; ISS sequence or structural similarity

cell body (cellular component, GO:0044297)
- MDA_GLEAN10001175 (Actin, aortic smooth muscle): located in, ISS (part of mesenchymal stem cell)
- MDA_GLEAN10004761 (Actin, gamma-enteric smooth muscle): located in, ISS (part of mesenchymal stem cell)

cytoplasm (cellular component, GO:0005737)
- MDA_GLEAN10017609 (Eukaryotic translation initiation factor 2 subunit 1): located in, ISS
- MDA_GLEAN10014950 (Histidine kinase/HSP90-like ATPase domain-containing protein): located in, ISS
- MDA_GLEAN10001175: located in, ISS (part of mesenchymal stem cell)
- MDA_GLEAN10004761: located in, ISS (part of mesenchymal stem cell)

cytoskeleton (cellular component, GO:0005856)
- MDA_GLEAN10021467 (Actin, cytoplasmic 1): located in, ISS

cytosol (cellular component, GO:0005829)
- MDA_GLEAN10015787 (Dynamin-1-like protein): located in, ISS

dense body (cellular component, GO:0097433)
- MDA_GLEAN10021467: located in, ISS

extracellular matrix (cellular component, GO:0031012)
- MDA_GLEAN10022871 (Transforming growth factor beta): located in, ISS

extracellular region (cellular component, GO:0005576)
- MDA_GLEAN10004786 (Insulin): located in, ISS
- MDA_GLEAN10022871: located in, ISS

filopodium (cellular component, GO:0030175)
- MDA_GLEAN10001175: located in, ISS (part of mesenchymal stem cell)
- MDA_GLEAN10004761: located in, ISS (part of mesenchymal stem cell)

focal adhesion (cellular component, GO:0005925)
- MDA_GLEAN10021467: located in, ISS
- MDA_GLEAN10009835 (Myosin-9): colocalizes with, ISS

lamellipodium (cellular component, GO:0030027)
- MDA_GLEAN10001175: located in, ISS (part of mesenchymal stem cell)
- MDA_GLEAN10004761: located in, ISS (part of mesenchymal stem cell)

mitochondrial inner membrane (cellular component, GO:0005743)
- MT-CYB (Cytochrome b): located in, ISS

mitochondrion (cellular component, GO:0005739)
- MDA_GLEAN10015787: located in, ISS

myosin filament (cellular component, GO:0032982)
- MDA_GLEAN10004761: located in, ISS

nucleus (cellular component, GO:0005634)
- MDA_GLEAN10021957 (Actin-related protein 6): located in, ISS
- MDA_GLEAN10014950: located in, ISS

plasma membrane (cellular component, GO:0005886)
- MDA_GLEAN10021467: located in, ISS

protein-containing complex (cellular component, GO:0032991)
- MDA_GLEAN10015321 (Peptidyl-prolyl cis-trans isomerase): part of, ISS

ripoptosome (cellular component, GO:0097342)
- MDA_GLEAN10008508 (Caspase-8): part of, ISS

DNA geometric change (biological process, GO:0032392)
- MDA_GLEAN10008106 (High mobility group protein B1): involved in, ISS

absorption of visible light (biological process, GO:0016038)
- MDA_GLEAN10023761 (Rhodopsin): involved in, ISS

apoptotic process (biological process, GO:0006915)
- MDA_GLEAN10008508: involved in, ISS

cardiac epithelial to mesenchymal transition (biological process, GO:0060317)
- MDA_GLEAN10022871: involved in, ISS

cardiac muscle cell proliferation (biological process, GO:0060038)
- MDA_GLEAN10022871: involved in, ISS

cardioblast differentiation (biological process, GO:0010002)
- MDA_GLEAN10022871: involved in, ISS

cell migration (biological process, GO:0016477)
- MDA_GLEAN10022871: involved in, ISS

cell morphogenesis (biological process, GO:0000902)
- MDA_GLEAN10022871: involved in, ISS

cell-cell junction organization (biological process, GO:0045216)
- MDA_GLEAN10022871: involved in, ISS

collagen fibril organization (biological process, GO:0030199)
- MDA_GLEAN10022871: involved in, ISS

embryonic digestive tract development (biological process, GO:0048566)
- MDA_GLEAN10022871: involved in, ISS

endochondral bone morphogenesis (biological process, GO:0060350)
- MDA_GLEAN10008490 (Bone morphogenetic protein receptor type-2): involved in, ISS

epithelial cell differentiation (biological process, GO:0030855)
- MDA_GLEAN10022871: acts upstream of, ISS

epithelial to mesenchymal transition (biological process, GO:0001837)
- MDA_GLEAN10022871: involved in, ISS

execution phase of apoptosis (biological process, GO:0097194)
- MDA_GLEAN10008508: involved in, ISS

extrinsic apoptotic signaling pathway (biological process, GO:0097191)
- MDA_GLEAN10022871: involved in, ISS

eye development (biological process, GO:0001654)
- MDA_GLEAN10022871: involved in, ISS

glial cell migration (biological process, GO:0008347)
- MDA_GLEAN10022871: involved in, ISS

hair follicle development (biological process, GO:0001942)
- MDA_GLEAN10022871: involved in, ISS

heart development (biological process, GO:0007507)
- MDA_GLEAN10022871: involved in, ISS

heart morphogenesis (biological process, GO:0003007)
- MDA_GLEAN10022871: involved in, ISS

mesenchyme migration (biological process, GO:0090131)
- MDA_GLEAN10001175: involved in, ISS
- MDA_GLEAN10004761: involved in, ISS

mitochondrial fission (biological process, GO:0000266)
- MDA_GLEAN10015787: involved in, ISS

necroptotic signaling pathway (biological process, GO:0097527)
- MDA_GLEAN10005614 (Tumor necrosis factor): involved in, ISS

negative regulation of actin filament severing (biological process, GO:1903919)
- MDA_GLEAN10009835: involved in, ISS (has input UniProtKB:P13020)

negative regulation of cell growth (biological process, GO:0030308)
- MDA_GLEAN10022871: involved in, ISS

negative regulation of cell population proliferation (biological process, GO:0008285)
- MDA_GLEAN10022871: involved in, ISS

negative regulation of epithelial cell proliferation (biological process, GO:0050680)
- MDA_GLEAN10022871: involved in, ISS

negative regulation of macrophage cytokine production (biological process, GO:0010936)
- MDA_GLEAN10022871: involved in, ISS

phagocytosis, engulfment (biological process, GO:0006911)
- MDA_GLEAN10009835: involved in, ISS (has input collagen type I trimer)

positive regulation of SMAD protein signal transduction (biological process, GO:0060391)
- MDA_GLEAN10022871: involved in, ISS

positive regulation of cardioblast differentiation (biological process, GO:0051891)
- MDA_GLEAN10022871: involved in, ISS

positive regulation of cartilage development (biological process, GO:0061036)
- MDA_GLEAN10008490: involved in, ISS

positive regulation of cell adhesion mediated by integrin (biological process, GO:0033630)
- MDA_GLEAN10022871: involved in, ISS

positive regulation of cell population proliferation (biological process, GO:0008284)
- MDA_GLEAN10022871: involved in, ISS

positive regulation of epithelial cell migration (biological process, GO:0010634)
- MDA_GLEAN10022871: involved in, ISS

positive regulation of epithelial to mesenchymal transition (biological process, GO:0010718)
- MDA_GLEAN10022871: involved in, ISS

positive regulation of gene expression (biological process, GO:0010628)
- MDA_GLEAN10001175: involved in, ISS (has input UniProtKB:E1C3A6)
- MDA_GLEAN10004761: involved in, ISS (has input UniProtKB:E1C3A6)

positive regulation of heart contraction (biological process, GO:0045823)
- MDA_GLEAN10022871: involved in, ISS

positive regulation of integrin biosynthetic process (biological process, GO:0045726)
- MDA_GLEAN10022871: acts upstream of, ISS

positive regulation of neuron apoptotic process (biological process, GO:0043525)
- MDA_GLEAN10022871: involved in, ISS

positive regulation of phosphatidylinositol 3-kinase/protein kinase B signal transduction (biological process, GO:0051897)
- MDA_GLEAN10022871: involved in, ISS

positive regulation of protein processing in phagocytic vesicle (biological process, GO:1903923)
- MDA_GLEAN10009835: involved in, ISS (has input collagen type I trimer)

positive regulation of protein secretion (biological process, GO:0050714)
- MDA_GLEAN10022871: involved in, ISS

positive regulation of stress-activated MAPK cascade (biological process, GO:0032874)
- MDA_GLEAN10022871: involved in, ISS

positive regulation of timing of catagen (biological process, GO:0051795)
- MDA_GLEAN10022871: involved in, ISS

protein folding (biological process, GO:0006457)
- MDA_GLEAN10015321: involved in, ISS

protein sumoylation (biological process, GO:0016925)
- MDA_GLEAN10008492 (Small ubiquitin-related modifier): involved in, ISS

proteoglycan biosynthetic process (biological process, GO:0030166)
- MDA_GLEAN10008490: involved in, ISS

regulation of cell population proliferation (biological process, GO:0042127)
- MDA_GLEAN10022871: involved in, ISS

regulation of transforming growth factor beta2 production (biological process, GO:0032909)
- MDA_GLEAN10022871: involved in, ISS

response to L-arginine (biological process, GO:1903576)
- MDA_GLEAN10004786: involved in, ISS

response to antibiotic (biological process, GO:0046677)
- MDA_GLEAN10014950: involved in, ISS

response to cold (biological process, GO:0009409)
- MDA_GLEAN10010929 (Heat shock-related 70 kDa protein 2): involved in, ISS
- MDA_GLEAN10014950: involved in, ISS

response to growth hormone (biological process, GO:0060416)
- MDA_GLEAN10022902 (Insulin-like growth factor-binding protein 5): involved in, ISS

response to heat (biological process, GO:0009408)
- MDA_GLEAN10010929: involved in, ISS
- MDA_GLEAN10014950: involved in, ISS

response to progesterone (biological process, GO:0032570)
- MDA_GLEAN10022871: involved in, ISS

response to wounding (biological process, GO:0009611)
- MDA_GLEAN10022871: involved in, ISS

salivary gland morphogenesis (biological process, GO:0007435)
- MDA_GLEAN10022871: involved in, ISS

signal transduction (biological process, GO:0007165)
- MDA_GLEAN10022871: involved in, ISS

signaling (biological process, GO:0023052)
- MDA_GLEAN10022871: involved in, ISS

skeletal muscle satellite cell migration (biological process, GO:1902766)
- MDA_GLEAN10008071 (Transforming protein RhoA): involved in, ISS
- MDA_GLEAN10024783 (Rho-related GTP-binding protein RhoC): involved in, ISS

transforming growth factor beta receptor signaling pathway (biological process, GO:0007179)
- MDA_GLEAN10022871: involved in, ISS

wound healing, spreading of cells (biological process, GO:0044319)
- MDA_GLEAN10008071: involved in, ISS
- MDA_GLEAN10024783: involved in, ISS

DNA binding, bending (molecular function, GO:0008301)
- MDA_GLEAN10008106: enables, ISS

GTPase activity (molecular function, GO:0003924)
- MDA_GLEAN10015787: enables, ISS

amyloid-beta binding (molecular function, GO:0001540)
- MDA_GLEAN10022871: enables, ISS

bubble DNA binding (molecular function, GO:0000405)
- MDA_GLEAN10008106: enables, ISS

cysteine-type endopeptidase activity (molecular function, GO:0004197)
- MDA_GLEAN10008508: enables, ISS

four-way junction DNA binding (molecular function, GO:0000400)
- MDA_GLEAN10008106: enables, ISS

insulin-like growth factor receptor binding (molecular function, GO:0005159)
- MDA_GLEAN10004786: enables, ISS

non-sequence-specific DNA binding, bending (molecular function, GO:0044378)
- MDA_GLEAN10008106: enables, ISS

peptidyl-prolyl cis-trans isomerase activity (molecular function, GO:0003755)
- MDA_GLEAN10015321: enables, ISS

protein binding (molecular function, GO:0005515)
- MDA_GLEAN10015321: enables, ISS
- MDA_GLEAN10007532 (Ubiquitin-like domain-containing protein): enables, IPI with UniProtKB:P0C6U8-PRO_0000338257 PMID:28438633; enables, IPI with UniProtKB:P0C6U8-PRO_0000338257 PMID:30644842

protein homodimerization activity (molecular function, GO:0042803)
- MDA_GLEAN10015787: enables, ISS
- MDA_GLEAN10022871: enables, ISS

signaling receptor binding (molecular function, GO:0005102)
- MDA_GLEAN10022871: enables, ISS

supercoiled DNA binding (molecular function, GO:0097100)
- MDA_GLEAN10008106: enables, ISS

transforming growth factor beta receptor binding (molecular function, GO:0005160)
- MDA_GLEAN10022871: enables, ISS

type II transforming growth factor beta receptor binding (molecular function, GO:0005114)
- MDA_GLEAN10022871: enables, ISS

type III transforming growth factor beta receptor binding (molecular function, GO:0034714)
- MDA_GLEAN10022871: enables, ISS
